Transcription factor: ZNF692 (zinc finger protein 692)
Species: Homo sapiens
Database: ChEA3 tissue library, circulatory
Content: genes co-expressed with the factor in samples of this tissue

Co-expressed genes (300):
SH2B1, KAT2A, TEPSIN, SNRNP70, ZDHHC8, TMEM259, HDAC10, VPS9D1, ZFTRAF1, RP11-274B21.3, DXO, ZGLP1, KLHL17, CTXN1, SLC9A5, SAMD10, TRMT2A, MED25, SAXO4, CDK5RAP3, RFNG, GDPD3, GNB3, ZNF580, TRABD,
RNF208, KIFC2, RSAD1, SELENOO, TSC22D4, RP13-104F24.3, CERS1, SLC4A11, MYPOP, SHARPIN, RP11-793H13.10, CLDN15, CTA-963H5.5, PPP1R35, RGS11, CCDC106, TMEM86B, ZMIZ2, SCNN1D, ZNF775, CBARP, ACBD4, SGSM3, LCAT, TAFAZZIN,
PTOV1, SH3GL1P3, TCIRG1, SPPL2B, ELMO3, ZNF524, NPEPL1, GRN, SEMA4G, ZBTB45, MICALL2, ZNF444, SGSH, CC2D1A, CEL, PIDD1, ZNF865, COL11A2, IDUA, CAPN10, DPP7, PPP1R12C, TOR2A, SLC75A1, GLI4,
AKAP8L, ENGASE, PCSK4, NPDC1, WBP2, CCDC61, SNORC, RAB11FIP3, URAHP, TSNAXIP1, ATP6AP1, ATG4B, MED15, RHOT2, MEN1, MPND, RP11-274B21.4, ANAPC2, DUSP8P5, TMEM240, SH3GLB2, MAP2K7, MINK1, USP21, FASTK,
TMEM94, CENPT, ZBTB48, LIME1, ASIC3, TUBG2, NEURL4, MOSPD3, LRRC75B, UBALD1, RP11-34P13.15, CLCN7, FAAP100, ACAP3, CYSRT1, ZNF513, INPP5E, WDR24, COASY, SPATA20, ZNF768, PRR14, CAMTA2, UCN, HSF1,
TRIM46, GORASP1, ZNF428, NDOR1, NLGN2, MAPK12, ENTREP3, LRCH4, INO80E, MMP25, SLC16A13, LTB4R2, CPSF1, HEXD, GGA3, RECQL5, CACNB3, PGAP6, AC093838.4, PLD3, SIGIRR, ARRDC1, AK1, NME3, WASH2P,
SPHK2, CCDC188, ABCG4, RHPN1, SIN3B, MAP3K10, RP4-583P15.15, RNPEPL1, RP11-5A19.5, SAP25, HSD17B1, HES7, TMUB2, MCRIP1, SLC33A2, HGS, FRS3, PPP1R37, GAS2L1, LENG8, OXLD1, NAT14, RP11-228M15.1, TBKBP1, CHMP6,
INF2, PLXNB3, SAPCD1, PCGF2, OSBPL7, NME4, PIGZ, ZNF446, SGSM2, TMEM143, CMTM1, EFNA4, FBRSL1, HCFC1R1, MAP7D1, TMEM161A, LL0XNC01-240C2.1, RP4-669L17.8, DBNDD1, EME2, FDXR, FAM229A, DNASE1L2, BCAT2, SLC45A1,
TMCC2, ACADVL, TBC1D17, FO538757.1, SLC25A35, GPR137, GMIP, HSD17B1P1, MST1, LMTK3, EFNA3, ZNF575, MATCAP1, JMJD7, DNAJC4, TOP3B, CCDC183, TUSC2, MBOAT7, LOC440461, BAX, GPS1, RHBDL1, ADAT3, ALOX12,
TNK2, FAM50A, MIR1199, FIZ1, FOXO6, SPATC1L, EPN1, PHF1, C6orf136, NAA80, FBXW9, LMNTD2, RAPGEFL1, GPX1, OGFOD2, TRIM74, SSBP4, NHSL3, ARMC7, HOXB6, SLC26A11, TAB1, CPTP, BORCS8-MEF2B, SPINDOC,
GGA1, CSNK1G2, PIGQ, POLL, C19orf81, CCDC154, DUS1L, ZNF653, HAGHL, PAK4, AC112497.1, TRIP10, NAT9, PPOX, ZDHHC1, BBC3, FAM3D, ZNF76, NYAP1, FAM167B, SRC, KDM8, NAGPA, TAF1C, FAM171A2,
ABHD8, FAM131C, RGS19, WASH3P, CACNB1, POMT1, PDIA2, CLEC4GP1, MGAT5B, HCN3, CCDC159, TBC1D3D, HOXB8, MGAT4B, TRMT1, TSPEAR, SPNS1, AC018755.16, DUX4L50, MCOLN1, CFAP119, GNPTG, SYNGR2, ANKRD23, MAP1LC3A
